Organism: Mus musculus
Source: miEAA, miRTarBase mature

microRNAs (14):
mmu-miR-378a-3p, mmu-miR-7b-5p, mmu-miR-764-3p, mmu-miR-223-3p, mmu-miR-681, mmu-miR-1195, mmu-miR-136-5p, mmu-miR-876-5p, mmu-miR-329-3p, mmu-miR-199a-5p, mmu-miR-709, mmu-miR-1969, mmu-miR-362-3p, mmu-miR-3099-3p

microRNA set: Il17rd
